regulation of neutrophil degranulation
Sus scrofa, Gene Ontology annotations

Any process that modulates the frequency, rate, or extent of neutrophil degranulation.

Identifier: GO:0043313
Synonyms: regulation of neutrophil granule exocytosis
Parent terms: is a regulation of myeloid leukocyte mediated immunity; is a regulation of leukocyte degranulation; is a regulation of immune response
Regulates: regulates neutrophil degranulation
Child terms with annotated genes: positive regulation of neutrophil degranulation (2)
Aspect: biological process
Evidence codes: IEA electronic annotation; ISS sequence or structural similarity

Genes annotated directly (1):
- SYK (spleen associated tyrosine kinase): involved in, IEA; ISS

Further genes annotated to more specific terms (2):
- CD177 (CD177 molecule)
- ITGB2 (integrin subunit beta 2)
